# metanephric

Organism: Homo sapiens
Source: Harmonizome dataset GeneRIF Biological Term Annotations
Set type: biological term
Association: gene-biological term associations from literature-supported statements describing functions of genes
Measurement: association by literature curation

Genes (16):
- OFD1 (OFD1 centriole and centriolar satellite protein)
- TGFA (transforming growth factor alpha)
- CTNNB1 (catenin beta 1)
- GRIP1 (glutamate receptor interacting protein 1)
- HNF1B (HNF1 homeobox B)
- FREM1 (FRAS1 related extracellular matrix 1)
- ITGA8 (integrin subunit alpha 8)
- FRAS1 (Fraser extracellular matrix complex subunit 1)
- BRAF (B-Raf proto-oncogene, serine/threonine kinase)
- GREM1 (gremlin 1, DAN family BMP antagonist)
- FREM2 (FRAS1 related extracellular matrix 2)
- NCAM1 (neural cell adhesion molecule 1)
- EGF (epidermal growth factor)
- NKX2-1 (NK2 homeobox 1)
- STAT1 (signal transducer and activator of transcription 1)
- AMACR (alpha-methylacyl-CoA racemase)
